Organism: Homo sapiens
Source: Human Phenotype Ontology gene annotations

Genes with this phenotype in their diseases (1):
- SHOX (SHOX homeobox): Langer mesomelic dysplasia (OMIM:249700)

Phenotype: Broad ulna
Increased width of the ulna.
Identifier: HP:0003993
Parent terms: is a Broad forearm bones; is a Broad long bones; is a Abnormal morphology of ulna
